# Mucopolysaccharidosis type 6, slowly progressing

Organism: Homo sapiens
Source: Orphanet rare diseases and associated genes

Associated genes (1):
- ARSB (arylsulfatase B): disease-causing germline mutation(s)

Identifier: ORPHA:276223
Parent terms: is a Mucopolysaccharidosis type 6
